# Hesx1 (homeobox gene expressed in ES cells)

Organism: Mus musculus
Source: TFLink, small- and large-scale evidence

Targets (6):
- Cga (glycoprotein hormones, alpha subunit)
- Dnmt1 (DNA methyltransferase 1)
- Fshb (follicle stimulating hormone beta)
- Lhb (luteinizing hormone beta)
- Pou1f1 (POU domain, class 1, transcription factor 1)
- Prop1 (paired like homeodomain factor 1)
